# regulation of blood vessel endothelial cell migration

Organism: Danio rerio
Source: Gene Ontology annotations
Aspect: biological process
Evidence codes: IBA biological aspect of ancestor; IMP mutant phenotype

Any process that modulates the frequency, rate or extent of the migration of the endothelial cells of blood vessels.

Genes annotated directly (3):
- cnn2 (calponin 2): acts upstream of or within, IMP PMID:16317011
- peak1 (pseudopodium-enriched atypical kinase 1): acts upstream of or within, IMP PMID:29872538
- prcp (prolylcarboxypeptidase (angiotensinase C)): involved in, IBA

Further genes annotated to more specific terms (7):
- akt3b (AKT serine/threonine kinase 3b)
- reck (reversion-inducing-cysteine-rich protein with kazal motifs)
- mt2 (metallothionein 2)
- syk (spleen tyrosine kinase)
- egfl6 (EGF like domain multiple 6)
- nrp1a (neuropilin 1a)
- srpx2 (sushi-repeat containing protein X-linked 2)

Identifier: GO:0043535
Parent terms: is a regulation of endothelial cell migration
Regulates: regulates blood vessel endothelial cell migration
Child terms with annotated genes: positive regulation of blood vessel endothelial cell migration (6); regulation of cell migration involved in sprouting angiogenesis (6)
